Set: P-8Gy-12h P-2Gy-3h, dataset: 9txeo
Species: Homo sapiens
Database: Enrichr library Enrichr Users Contributed Lists 2020
Set type: gene lists contributed by users
Resource: https://maayanlab.cloud/Enrichr

Genes (21):
ABCA6, IL10RA, ZIC5, VAV3, G0S2, LAMA4, NNMT, SLITRK6, NMNAT2, CP, SPRR1B, ALDH3A1, TMEM132B, CAMK1G, PGC, LIPG, MMP3, TMEM154, TSC22D3, P2RY6, EGFLAM
